Cell type: Fibroblasts, Left ventricle
Species: Mus musculus
Database: singleCellBase
Papers: WWP2 regulates pathological cardiac fibrosis by modulating SMAD2 signaling
Tissue: Left ventricle

Markers, PMID 31399586 (1):
Lum
